regulation of histone modification (GO:0031056)
Caenorhabditis elegans, WormEnrichr library Coexpression Predicted GO Biological Process 2018

Set type: genes predicted for the term from their co-expression with genes already linked to it

Genes (151):
adr-2, apc-1, aph-2, apm-3, apr-1, ari-1.3, aspm-1, bmk-1, brd-1, capg-1, capg-2, cdk-1, cdk-11.2, cec-3, cel-1, cid-1, cids-2, cku-70, cpsf-3, csn-2, csn-3, cyb-1, cyn-8, dcap-2, ddx-17,
div-1, dot-1.4, dpy-28, drsh-1, dsh-2, eef-1G, efl-1, eftu-2, emb-27, emb-5, epg-2, ergo-1, F13B12.1, fbxl-2, flh-1, fzy-1, gfi-3, gip-1, gon-4, gpaa-1, hcf-1, hcp-6, hda-1, hel-1, him-10,
hira-1, hsr-9, hst-2, icp-1, ify-1, imp-1, isw-1, kle-2, knl-1, let-355, lex-1, lin-35, lin-53, lin-9, lmn-1, lrr-1, M04D5.1, mcm-10, mcm-4, mcm-7, mom-4, mtr-4, nasp-2, ncbp-1, ndc-80,
nop-1, npp-1, npp-10, npp-21, nrde-3, nrde-4, orc-5, paa-1, pafo-1, pap-1, pap-3, pash-1, patr-1, pcm-1, pcn-1, pdk-1, pir-1, pir-2, plrg-1, pold-2, pole-1, pqe-1, pri-1, prmt-9, prp-8,
R05D3.8, rcq-5, rnr-1, rnr-2, rpa-1, rpl-12, rrf-1, rsa-1, ruvb-1, san-1, sdc-1, sftb-1, sir-2.1, skp-1, slc-17.2, slx-1, smgl-2, smn-1, sna-1, snpc-1.1, snrp-40.1, spd-2, spr-4, spt-16, srgp-1,
swan-1, swsn-2.2, syf-3, T16G12.6, taf-1, taf-11.1, tba-1, tftc-3, tim-1, tlf-1, tlk-1, toe-2, tut-2, ubq-1, ubr-5, ulp-2, unc-37, vet-6, vrk-1, wapl-1, wdr-48, wdr-5.1, xpo-1, xpo-7, Y34B4A.2,
zen-4
